Organism: Homo sapiens
Source: ChEA3, ENCODE ChIP-seq library
Content: genes bound by the factor in one ENCODE ChIP-seq experiment

Putative targets (1741):
ARFGAP1, HIF3A, MELTF, TMEM18, PPRC1, MTDH, SLC35G2, MRPL12, FOXN2, NPC1L1, ASXL1, CMTR1, HAAO, STAU2, SOCS1, BAP1, DHX8, RNF215, PDHB, SLC25A19, VANGL1, KCTD11, AIP, ANAPC11, SPRY4,
NBEAL1, HDAC10, TMBIM4, VAPB, TOX4, MED11, ELMO2, RPS6KA4, FLT3LG, TOP1, SPPL3, DHCR24, EIF4EBP1, FXYD1, FAM162A, KAZALD1, TLCD5, SREBF2, DIRC3, ASB3, GLUD1, NFIA, PSMG3, NUBPL, MRPL28,
GSEC, TCEA1, CD99P1, TM9SF4, ISCA1, CRKL, RNF103, HSPE1-MOB4, GMNN, UNG, AKAP17A, COG6, ATPSCKMT, ABCG5, NABP2, AGT, HEXIM2, SECISBP2L, TMEM221, CHPF, SLC17A9, SERPINB1, CCSER2, TRIT1, RUVBL1,
DNAAF1, SDHAP3, STAMBP, MRTFB, INTS9, SNX7, PRMT1, CROT, CLIC4, PSME1, STEAP1, NOTUM, POLR3E, SDC1, ASAP1, AGXT, QSER1, GRINA, FAM234A, PPL, SUPT20H, RRP8, ZCCHC7, TOB2, TSR1,
DCAKD, GUF1, MTRF1L, ACIN1, SEZ6L2, BBS12, CYB5R4, DAPK1, CHMP1B, SPTSSA, HSDL1, TRMT10A, BCAM, VCF1, RHOT2, ECHDC2, EPN2, FKBP10, SLC13A5, FBXO3, DBF4, SH2B1, CNPPD1, SCAF8, WNK4,
IFT20, NPTXR, RFNG, PXMP2, CEBPB, RBL1, ACADM, CEP250, ARID5A, CREG2, HUS1, MYPOP, FCSK, ZNF133, EPB41L5, EARS2, STX17, PHIP, MRPL39, PPP2CB, PEG3, ST20, HM13, DSTN, PKIG,
PIAS3, NUDT22, CAMSAP2, UNC13A, MIMT1, TRAK2, CEP43, IL12A, PTPN4, FADS1, CASD1, SNHG6, TIMM50, RPS21, SPAST, HTR7, MAD1L1, EIF2AK1, KDELR2, ARHGAP45, MBD5, GYG2P1, SEC14L1, CAPN7, ANP32A,
VAMP5, AMER1, ARHGEF18, DIS3L2, SNAI3, ASB7, NME6, WAC, MFSD12, MPST, SH3BP1, ZNF503, SLC39A4, ABCC3, KIAA0232, NUDT4, MINDY3, SMYD3, EIF6, SCRN3, RBPMS, CAHM, KLHL21, ZNF821, TBX6,
FLVCR1, PXT1, MORF4L1, CERS6, UBE2V2, TUBA1B, RAI14, GSTCD, STX4, DYNLL1, KIF9-AS1, SLC25A15, ACAD8, KIF22, SPSB2, MRPL23-AS1, CAB39, CMC1, ADPRS, PDXDC2P, NIT1, HNRNPA1L2, MRPL14, EXOSC6, SPSB1,
TRPC4AP, SGK3, TMEM94, CDC42EP2, ZNF549, ROMO1, NOP56, CRK, HEMK1, IER3, YWHAE, TMSB10, RBM7, ILK, MIR564, MIMS2, STXBP5, L3MBTL4, GAMT, NUF2, NPPC, CHMP6, DAB2, PAIP1, UBE2Q2,
SEC62, ZNF655, CISD3, ECI1, ADNP2, GRK3, WWC2, DARS1, TUFM, TINF2, AFF4, ZKSCAN8, NFAT5, RGMB, AGFG1, SLC16A5, KDM5B, FBXL21P, YJU2B, RABAC1, NKIRAS2, PWP2, CHKA, ZNF770, ZNF791,
UBE2Q1, BCL2L1, OCLN, RRM2, CDR2L, SNF8, NOXA1, SBK2, FAM47E-STBD1, SDHC, RHOC, DDX39A, RAB10, MAP4K3, NSL1, SHLD2, LRP6, PPP1R14B, EME2, EEF2KMT, IFT38, NFIC, CTNNB1, EIF2AK2, PHLDA3,
TMEM208, CARMIL2, NR6A1, FKBP8, INSIG2, ANAPC2, CEP97, TMEM9, SCPEP1, TNFRSF12A, TMUB1, AGK, PSMD12, APEH, DCUN1D2, ATG14, FXR1, INPP4A, MTA3, IKBKG, CHRNB1, RERG, WDFY2, ARAP1, ZNF256,
REEP5, AARS2, GADD45GIP1, CUL9, BTF3, ENSA, CLCN6, BTBD19, ITM2C, STARD3NL, IRF9, PGAP1, NLN, UPF3A, FBXO42, SUMF2, KDM3B, WRNIP1, ELP4, TICAM1, BCL3, PJVK, UBB, FAM131A, RHOB,
PBX2, CCDC102A, TUBA4A, MT1F, SNX3, LMAN2L, STRN3, ADA, AHCYL1, CALM2, ETNK2, LMTK1, ZNF500, ACTG1, TYSND1, RAB3GAP1, SAP30BP, ANXA4, TGFB1, KPNA1, TBXAS1, GGT7, WFDC3, POLE4, CPOX,
ZC3H12C, PRKAA1, TPH2, KIF3C, CAMK2D, TIRAP, ALKBH4, PIGC, SLC25A4, TENT5C, SHPRH, CPSF3, TNKS2, ZFAS1, KPNB1, SLC26A1, HELZ2, ATP5PD, ABI2, NEXN, PTPN9, SRSF1, CLK2, GRIN2C, NEURL2,
NUP133, ZFAND2B, MIR1538, UVSSA, TDG, APOC1, FMNL2, MYO6, LRWD1, FASN, BLTP3A, COA8, WDR27, LIPT1, MIR210HG, NDUFA12, FST, VPS37C, YIPF4, INTS12, ERF, TET1, PLD2, DMGDH, MYH10,
GYG2, SOAT1, TFB1M, PKN1, SLC26A11, DPY19L3, GDF15, PIGT, DEGS1, ZNF282, ENTPD8, CCAR2, ZNF767P, TRIM35, OAF, PLPP1, ABT1, UGGT1, FAM117A, MST1, MCM3AP-AS1, CHST10, SNAI3-AS1, SERPINA6, RHOG,
PTGR2, SNAPC2, LRP4, SPTBN1, RAD51D, ABCB4, PELI1, ITPR1, NECAB3, VWA1, TPST1, ZSCAN25, TRMT11, SLC67A2, CLTC, ETV5, FBXO11, AMFR, TRIM33, ZNFX1, TEAD4, FOXK2, FNDC4, TMEM150C, ARFGEF2,
TMC7, CDK5RAP1, ANP32B, DCP1B, NIF3L1, MEIG1, BTF3L4, ICAM1, DNAJC1, PTDSS2, SH3BP2, GPR108, ANKRD27, INO80B, RIN1, SNTA1, N4BP2L1, KPNA5, HIVEP2, UBA7, YTHDF2, SYDE2, R3HCC1, OGFR, HNF1B,
TMEM205, MTUS1, GPRC5C, GNPDA2, LAMA5, NUDT4B, ZNF581, LCN10, VTN, DNAH14, ST6GALNAC6, SNORD104, CTF1, TNFAIP1, BAIAP2L1, GNG5, TRNP1, NCKIPSD, TNFAIP3, RAB11FIP2, CNKSR3, MOB1B, MYADM, TMEM120A, RNMT,
CLASP2, GAA, SMG7-AS1, SLC12A4, KIF3B, CGNL1, SRP72, TRMT10B, PPP1R15A, CPNE1, TESC, MYORG, DYNLT1, RPS2P32, MOB3A, NT5C3B, FLNB, SUPT3H, KIF16B, BRD3OS, ZNF442, KCTD13, AGBL2, PXDC1, AP3S1,
MIOS, ATRN, MCRIP2, KCTD2, SRRM3, TBC1D4, DNAJC10, MST1P2, SLC25A46, PARD6B, TMEM278, NCOA3, IMMP1L, DPCD, GARS1, SAT2, TMEM37, MIR4492, EMC9, TEAD3, TBC1D2B, RP9, TUBGCP4, ITPRIPL1, SNHG11,
MIEF1, ADAMTSL4, AMT, NFKB1, CHST13, LIMS1, ITPR2, PIKFYVE, SLC43A1, CILK1, AXDND1, F3, SLC35E3, SEMA3F, LAMB1, TRMT6, MTF2, ERGIC3, EPB41L2, VEZF1, EIF4ENIF1, IFITM3, ERLEC1, SRRT, NEURL4,
CHST14, GRK4, MTX2, UBE2R2, LZTS2, SFT2D1, ZYX, COCH, PAQR3, TARS2, ASGR1, BRMS1L, RGS5, SOBP, C3, KCNMB4, CAMTA2, CIB2, MIS18BP1, ZNF709, CABP1, ASB6, ZNF337, NADK2, POLR2D,
RELT, IFT88, ITGA1, RPL10A, DPY19L4, PISD, WDR59, KCTD14, VAX2, GEMIN7, RNF216P1, ZNF251, ABHD4, BCL9L, SAMD10, ESF1, MIEN1, CHD2, DFFA, SLC17A5, C1QL4, LCORL, ZNF318, RAD9A, SERPINF2,
ACY1, HSPD1, CEBPD, ZNF223, BRWD1, SRXN1, SRSF9, TANGO6, NPM3, DDX3X, PIAS4, MIR663A, ST3GAL5, PAWR, FLVCR1-DT, AP1B1, ENTPD6, ZFP30, NEDD1, GHDC, EIF5, TMEM134, NEAT1, HNRNPD, WASH2P,
MRPS33, UBC, ELOA, HACE1, PCCA, TXNDC11, XXYLT1, BLTP2, GSTK1, RAB5A, SBF2, SENP3, MTAP, STX16-NPEPL1, USP6NL, VPS28, CTHRC1, UBE3D, CDC42SE2, KLHL5, WDTC1, SUSD1, PTBP2, NAT9, TSGA10,
DEK, STK39, DCAF7, UNKL, OVCA2, AGPAT5, GLTPD2, FRMD3, DCTN6, EVA1B, SMU1, YES1, ZBTB40, RAB32, GPCPD1, FADS2, AMBP, GTF2IRD1, TBCCD1, PTBP3, KIF14, RNF216, NKD1, CPPED1, ZNF786,
USP10, SLC9D1, LYST, GEMIN4, DNAJC28, PDRG1, ZMYM4, SOS1, ZC3H7B, ZNF346, SMARCD1, NAGLU, SH3GLB1, MLLT6, STAT1, IQGAP2, CYB5A, NPEPPS, SDHAP1, CAPNS1, CUEDC2, GUSB, DNMT3A, RMRP, PFKL,
SNAI1, PABPC1L, ZNF781, PDIA3, ABHD8, ZNF526, TRIM41, SLC38A2, AMZ2, UBFD1, NINJ1, AQP11, CDKN2D, MYO1B, ACBD3, PANX1, DNMBP, CNOT7, KCTD18, CYB5B, FAM171A2, PRAP1, TSPAN31, STRADB, CERCAM,
NTAN1, GLI4, RAB2B, NFE2L2, ST3GAL4, MPZL3, ELOC, ITGB1BP1, QTGAL, CHST12, METTL5, DHX36, SLC35B3, FADS6, SLC25A37, SH3BGRL2, CGN, HRH3, ABCC5, COIL, SLC35D2, FASTKD3, RBP4, FGD6, RHOBTB1,
MGAT1, RMI1, CALR, TMEM170A, CIP2A, NMB, BAMBI, SRSF12, TMEM177, BAIAP3, GOLGA5, NFKBIE, RPS7, MRPS17, EPHB4, PRPF40B, BHMT2, HMGCL, CDHR5, ESRP2, MRPL40, MSH2, PDE3B, MMD, GINS1,
NRBP1, EIF3I, RXYLT1, KBTBD7, PSMD6, CIRSR, USP13, AKT2, EXOC7, AFDN, APOB, SSNA1, MMP15, PTOV1, WBP4, CRLS1, AZI2, CCDC86, LRRC1, TMEM50B, AJUBA, CKAP2L, SPPL2B, SLC29A2, NOL10,
EXT1, SPAG7, RNF39, CEMIP, ZIM2, CCDC150, PIDD1, GTF2H5, PLCG1, NIPSNAP2, CEP41, ROM1, NFKBIA, ZNF652, GYG1, VPS45, IL10RB, COL27A1, MIR210, VASN, PPP1R35, MTHFR, CAPN1, KANK4, PRPF6,
REPS1, TF, APOA1, POGLUT3, SGSM2, RAB11FIP3, TMEM186, STRN4, FBXL9P, LASP1, THYN1, SRPK2, PLEKHG6, DENND1B, BNIP1, NDRG1, INTS1, CMTM8, MTSS2, MPHOSPH8, DPP9, KAT8, WASF2, SENP3-EIF4A1, MLLT11,
IGF2-AS, UBR1, ZFP36L2, TMEM63A, CRISPLD2, ZDHHC1, YPEL3, ATP5ME, NCOR2, GNAI1, ZNF747, TMEM234, AGMAT, NEK5, MTG2, HSPE1, RUSC2, SIL1, SGSH, ACER2, MIR1470, ALDH7A1, SENP6, PDE4A, KATNB1,
THSD1P1, MCM8, ITPA, ZNHIT1, IGSF23, SPOP, BCL7B, RHOT1, MLLT10, MICU3, EPOR, IARS2, WDR43, MAN1A1, NUTF2, PFN2, EEF2, SYT8, FN1, PCM1, SETDB1, SLC31A2, TFDP2, FCHSD2, CUL3,
ARL4D, KDELR1, NAA40, MYLIP, PTK2B, FGFR4, CHD9, EZR, EIF2B4, PRKAA2, NKTR, PRKACB, PCBD2, DUS1L, PLEKHG3, CA5A, SMAD5, ZNF250, NDUFS7, FOXN3, ADGRG3, SOCS5, XRCC1, ING5, DKK1,
CDK3, MUS81, SYF2, CEP72, SNORA57, LACTB, MOGAT3, RPL3, ZNF48, PROC, NID1, SLC44A2, CNN3, RRM1, SLC66A3, ADCY6, TMEM63B, MTFR1L, DYNLRB1, SAMD1, NEMP2, ADD1, TRPC1, RASL10B, SELENOW,
GOLGA7B, AP5Z1, TMEM44, NEIL2, PHYKPL, CEBPA, STK25, EML6, HPS1, LIPA, FANCA, DIP2B, SEPTIN8, STX18-AS1, FNIP1, VPS72, BDH1, PPP1R3E, TEX10, SNX17, NFATC4, PCK2, REPIN1, HOMER2, KIZ,
MC1R, FBXW5, TOPBP1, MACROD1, MRPL37, ANKRD65, REL-DT, POLR3A, ZNF579, RHBG, PLA2G15, FBXO31, USP34, MBTD1, CORO2A, ETFB, AFTPH, LARP1B, CCDC88A, ADAP1, MAML3, NFS1, ANKIB1, MDM2, MYC,
B4GALT5, SNX18, DNAJB11, ANXA11, REV1, ELAPOR2, KHNYN, CKB, GGA2, PPARA, POLL, MEGF8, YEATS2, ZNF391, VSNL1, HOOK2, STIM2, RDX, CARHSP1, MRPS6, EPHX2, CERS4, SMOX, DIPK1B, PDIA6,
CDK6, ASB1, ZFHX2, RELA, ATXN1L, UBE2D1, PSMD2, CNNM3, DENND6B, CUTA, SYMPK, ACOT13, CYP2U1, DLAT, BAG5, SDR39U1, F2R, POMT1, PRKD2, STAT3, PLOD3, DRAP1, PARD3, RNF24, AP3B1,
MYL6B, SPRYD7, RPS6KA1, LBX2, TSKU, HACD1, SP5, ZNF490, ERMAP, CCDC61, SLC2A10, TRRAP, SUSD3, HEBP2, TMEM198, KLHDC8B, WDR87, MRPL58, CCDC43, CYB5R5, MRPL38, ZBTB45, KAT2B, TCOF1, GOPC,
KCNJ11, JMJD4, EIF4E2, GSS, ASGR2, ATOSA, LRRC36, MTMR2, MIMS1, RAB1A, GALK1, RPS27L, MTERF4, CCND3, SLC27A1, PNKD, OAZ2, AIFM3, MYH7B, PNKP, ZNF322, P2RX4, ARFRP1, CEP57L1, GABARAPL2,
RTN4, MARCHF8, CCDC50, NOL9, FAM234B, DCP1A, RECQL5, ZNF408, ERCC3, MIR4519, SBF1, SULT1C4, KRTCAP2, DLG1, MRPS26, DNAJC4, SVBP, INO80B-WBP1, SLC16A1, MOV10, ZBTB7A, SERAC1, PPP3R1, ZNF512B, PRELID1,
PLXNB1, SGTB, DENND6A, TAB2, DTX3L, CCNC, NCKAP1, VPS13C, TYMS, SOX12, G6PC3, NDUFAF4, ARHGDIA, SEC23A, CCDC68, RIPK2, SPRYD3, SOWAHA, PABPC4, SNX13, NELFCD, GMIP, LATS1, MILIP, NME4,
GALNT4, MATCAP2, NUP210, ARHGEF2, ITSN2, ITPRID2, ZNF121, RDH14, PURA, KLHL23, FRS3, EML3, ESPL1, ABCB6, SRD5A3, SLC7A5P2, FMO5, PRMT5, DCAF10, HMG20A, USP12, GTF3C2, ARPC4, CAP2, MAPK12,
SLC39A13, RNF2, PHC3, SLX9, TMTC4, FBXW8, PDZD9, KIAA1586, POLR2H, ZNF180, ERBB3, DNTTIP1, DZIP3, GDE1, LHFPL2, THUMPD2, FKBP2, PRKRA, DENND3, TMEM25, LUC7L, ARMC6, PKM, TRPT1, AKAP5,
WDR37, FDX1, DCAF6, TMEM106B, CNN2, SLC36A4, ZNF69, TMEM209, NLE1, STK4, ZNF629, SNX21, SMC3, AGO4, ERO1A, MLX, FAM8A1, TMEM219, DBNDD1, ARFGAP2, CWC25, NDUFS1, HMGN1, YWHAQ, GPS1,
USP4, KDM3A, ARF3, TNK1, NUS1, NABP1, ELOVL2, TMEM38A, MAPK3, WWP2, UCK1, CDC42EP4, IFIT5, ATG12, DRG1, SGMS1, CCDC59, ASPSCR1, DENND4A, NOP14, CDC42SE1, SGSM3, SACK1G, GPSM2, AP1S1,
ACTR3, ARMC9, SAMD13, OSBPL7, PMS1, LSM7, PDP2, JAK1, LGMN, BZW1, SFT2D2, THOC6, PDLIM4, FNTA, N4BP2, DYNLT2, PCBP1-AS1, SMARCD2, GTF2F1, FBLN1, PEX1, HMBOX1, TM9SF1, LRSAM1, FUBP3,
NDUFA10, SPAG1, KMT5B, GGACT, ZNF746, SNRNP48, MARK4, USP49, CLDN19, AACS, CCDC40, SUGP2, NDUFS8, MIR1915, GCH1, ZKSCAN5, ZNF425, IGDCC3, COPS7B, ALDH2, SLC38A5, PHLDA1, EXD3, NFU1, TRIB3,
RBM4B, NAA16, GPAT4, PKP2, NR5A1, HMGA2, FTH1, PIGZ, SIX5, SMPD2, JUNB, FLYWCH2, PLEKHH3, RBM27, TSC22D4, PYCR1, GPR3, CCDC71, G2E3, SEMA4C, STAG1, AHNAK, HRC, RANBP1, GALNT16,
BRPF3, ANPEP, HNRNPH3, TMEM101, MBD2, DHCR7, PPP1CC, PRKAR1A, FPGS, ISX, TATDN2, SNHG20, CYP2W1, ANKRD40, HBQ1, CIT, CEP170, U2AF1, NAA30, RSBN1L, LMNB1, SLC25A22, CDC42, GCAT, CLASP1,
MTFP1, HEXA, TWSG1, AQP3, SLC5A3, BFAR, ATXN2, HES6, RPLP0, CLTCL1, USP30, SLC2A4, RAB3D, TIMP2, PCNX1, SLC38A10, EBI3, ARHGAP1, PRR14, CRAT, NUCB2, RGS9, NSMCE1, WFIKKN1, YWHAB,
ALDH3A2, TSG101, USP42, GPR160, ADPGK, B3GAT3, SLC29A1, TPCN2, PEX6, MOGS, GJC2, KLF10, TLE6, ETV3, LRRCC1, SCN9A, MMAA, ZSCAN2, DISC1, FNBP1, TTC28, MND1, AHSG, HIRA, PPP1R9A,
PPP3CB, PLIN2, TFR2, CCT7, GARRE1, OSGIN1, AFAP1, LHFPL5, SSC4D, PTK7, S100PBP, FBXL2, MCF2L, ERI2, RABGGTA, JPT1, DRAM1, EPN1, PSMA4, CHCHD10, TRAPPC5, TRMT61B, DHRS4, MAP1S, JAG1,
FBXW9, USP8, MRPL23, ATF2, TBC1D22A, MAPRE1, ZNF397, FAM3C, STX16, KRABD3, CTDSP1, TBC1D14, UCKL1, TTTY15, MRPL44, PHF19, SPRY2, UTP4, IKBIP, PDE8A, KIAA0513, MTRR, SMURF1, CDH24, NAA20,
ANXA9, PHKG2, RBPJL, RALGPS2, ZFPM1, CHTF8, SCO1, CX3CL1, KCNH1, SNX27, NAPB, ERCC2, SCFD1, TRPM4, SHANK3, AARS1, CD2AP, PMM2, BNIP2, KAT6B, RBM12, PRDM15, KMT2C, PCGF3, ZNF276,
NFXL1, SERPINB9, PGBD1, TRMT2A, CATSPER2P1, ZNF398, PGS1, TSLIG3C, SVIL, PHPT1, HLF, SEMA4B, KHK, ADAM17, GPATCH8, MRPS2, METTL9, HNRNPK, ZFP69, SIRT5, CDCA8, PRKCI, DHRS12, GNG4, MAPK9,
RIPOR1, LEPROTL1, RANGRF, ZNF524, MBIP, COX20, CBX3, XBP1, CDC26, PPIL3, RUFY2, EAPP, TBC1D10B, HNRNPR, ARMC7, TIMCC, AS3MT, ZFP1, COG2, REXO4, ATF7IP2, DSP, KAT6A, GABPB1-IT1, XTBD1,
VWCE, GRK2, HMOX2, UROS, DUS4L, ARMC8, PERP, VPS37D, CSKMT, ASL, MAP2K1, NBPF1, CDC42EP3, RPS8, RNF149, MED23, TIMM13, RAB20, TMEM107, ZNF554, GRAMD1A, HDAC11, ELP3, SLC25A51, NAT14,
CD63, FTL, PTPN18, CEP112, ACOX1, CPSF1, PIGO, CERS2, TEX22, CSF3, BIRC6, MAP3K8, DTNBP1, ATXN10, PLPPR3, POLG, GCLC, SNX11, KIFC3, TRAF3IP2-AS1, RTKN2, TTLL4, CDK17, RREB1, TRAPPC3,
ABCG8, HNRNPDL, TM7SF3, CTTN, RNF214, TMEM42, HLCS, FAABTP, STX18, SYTL1, ZMIZ1, APOE, LAMC1, MIF, MTERF1, CALM1, ZNF160, ID2, ZNF341, LRRC61, UBE2J1, LRCH3, TBPL1, ZCCHC3, CANT1,
ECHS1, FYN, CCDC137, TUBB2B, SIAH2, PFDN2, RPS14, TP53TG1, RAB43, MAT2A, NCAPH, SLC35D1, ARPC4-TTLL3, ATG10, SHARPIN, SYP, MAVS, MAP3K11, FAM76B, HIPK2, AXIN2, FKRP, ATP6V0A1, METTL14, TRIM47,
ZNF34, CAMSAP3, CTSB, SNX2, ZNF517, SPRED2, PLIN3, UIMC1, ABAT, TAF1B, RHBDF1, VPS37A, TATDN3, SNHG7, XPO6, ZFP64, TMEM52, MKNK2, TAF8, ZNF25, ABHD12, EMP2, ANKRD13D, SRF, MIXL1,
INF2, MAP1LC3B, FBXL12, EEF1B2, HEATR5A, CCDC9, CHD8, GTF2E2, ANO3, SNURF, WDR31, SHC2, RAB24, NXN, CLDN6, FAM161A, TGM2, SCRN2, TUBG2, BLVRA, CHPT1, KCTD19, TRUB1, KISS1R, SRPK1,
MPC1, GFI1, MIR3188, HELZ, PSMG3-AS1, MZT2A, ANKRD52, RBMS1, PELP1, ZSCAN12, CACNB1, NCOA5, HSBP1L1, MNAT1, PHF1, PLOD2

Experiment (factor, cell type, genome): ZBTB7A HEPG2 HG19
